muscle cell fate specification
Mus musculus, Gene Ontology annotations

The process in which a cell becomes capable of differentiating autonomously into a muscle cell in an environment that is neutral with respect to the developmental pathway; upon specification, the cell fate can be reversed.

Identifier: GO:0042694
Parent terms: is a cell fate specification; part of muscle cell fate commitment
Aspect: biological process
Evidence codes: IBA biological aspect of ancestor; IMP mutant phenotype

Genes annotated directly (1):
- Myl2 (myosin, light polypeptide 2, regulatory, cardiac, slow): acts upstream of or within, IMP PMID:1379240 | involved in, IBA
